# membrane hyperpolarization

Organism: Homo sapiens
Source: miEAA, miRPathDB GO Biological process mature

microRNAs (1):
hsa-miR-494-3p
